GO term: dGDP catabolic process
Species: Mus musculus
Database: Gene Ontology annotations
Description: The chemical reactions and pathways resulting in the breakdown of dGDP, deoxyguanosine diphosphate, (2'-deoxyguanosine 5'-diphosphate).
Identifier: GO:0046067
Synonyms: dGDP breakdown; dGDP catabolism; dGDP degradation
Parent terms: is a purine deoxyribonucleotide catabolic process; is a purine deoxyribonucleoside diphosphate catabolic process; is a deoxyribonucleoside diphosphate catabolic process; is a dGDP metabolic process
Aspect: biological process
Evidence codes: IEA electronic annotation; ISO sequence orthology; ISS sequence or structural similarity

Genes annotated directly (1):
- Nudt18 (nudix hydrolase 18): involved in, ISS; IEA; ISO
